Spock2
Mus musculus, miEAA, miRTarBase mature

microRNAs (14):
mmu-miR-26a-5p, mmu-miR-466o-3p, mmu-miR-342-3p, mmu-miR-3080-3p, mmu-miR-466q, mmu-miR-377-3p, mmu-miR-466m-3p, mmu-miR-466f-3p, mmu-miR-467f, mmu-miR-692, mmu-miR-698-3p, mmu-miR-669c-3p, mmu-miR-136-5p, mmu-miR-3071-5p
